lipoteichoic acid immune receptor activity
Canis lupus familiaris, Gene Ontology annotations

Combining with lipoteichoic acid and transmitting the signal to initiate an innate immune response.

Identifier: GO:0070892
Parent terms: is a pattern recognition receptor activity
Aspect: molecular function
Evidence codes: IEA electronic annotation

Genes annotated directly (1):
- CD36 (CD36 molecule): enables, IEA
